Organism: Danio rerio
Source: Gene Ontology annotations
Aspect: biological process
Evidence codes: ISS sequence or structural similarity

Genes annotated directly (1):
- psen2 (presenilin 2): involved in, ISS

GO term: Notch receptor processing, ligand-dependent
The proteolytic cleavages to the Notch protein that occur as a result of ligand binding. Ligand binding at the cell surface exposes an otherwise inaccessible cleavage site in the extracellular portion of Notch, which when cleaved releases a membrane-tethered form of the Notch intracellular domain. Subsequent cleavage within the transmembrane domain then leads to the release of the soluble Notch intracellular domain (NICD).
Identifier: GO:0035333
Parent terms: is a membrane protein intracellular domain proteolysis; part of Notch signaling pathway; part of Notch receptor processing
